Gene list: PDGFR -> AP-1/MYC Signaling
Species: Homo sapiens
Database: Enrichr library Elsevier Pathway Collection
Set type: genes taking part in a curated pathway
Resource: http://www.transgene.ru/disease-pathways/

Genes (37):
MAP2K2, MAP2K6, MAP2K1, MAP2K7, SRC, PDGFRB, PLCG1, RASGRF1, PDGFRA, RAC1, PDGFC, MAPK9, MAP3K11, JUN, PDGFB, MAPK3, FOS, MAPK10, RASGRP1, CDC42, MAP2K4, SOS1, PTK2B, MAP2K3, MAPK8,
PDGFD, MAP3K1, GRB2, RAF1, MAPK1, PAK1, VAV2, MAPK14, MYC, ITPR1, PDPK1, SHC1
